Disease: coarctation of the aorta
Species: Caenorhabditis elegans
Database: Alliance of Genome Resources disease annotations
Description: A congenital heart disease that is characterized by the luminal narrowing of the thoracic aortic arch, typically located just beyond the left subclavian artery. This narrowing creates an obstruction that can lead to significant cardiovascular complications, including systemic hypertension, left ventricular hypertrophy, and eventually heart failure.
Identifier: DOID:0051054
Synonyms: Aorta Coarctation; Aorta Dominant Coarctation; Aortic Coarctation; Aortic Coarctations; Coarctation of Aorta; Coarctation of Aorta Dominant
Parent terms: is a congenital heart disease
Evidence codes: IEA electronic annotation

Associated genes (6):
- srp-2 (Serpin domain-containing protein): implicated via orthology, IEA based on AGT (Hsa)
- srp-8 (Serpin domain-containing protein): implicated via orthology, IEA based on AGT (Hsa)
- srp-6 (Serpin domain-containing protein): implicated via orthology, IEA based on AGT (Hsa)
- acn-1 (Inactive angiotensin-converting enzyme-related protein): marker via orthology, IEA based on Ace (Rno)
- srp-7 (Serpin domain-containing protein): implicated via orthology, IEA based on AGT (Hsa)
- mthf-1 (putative methylenetetrahydrofolate reductase (NADPH)): implicated via orthology, IEA based on MTHFR (Hsa)
